Progressive Multiple Sclerosis
Homo sapiens, Harmonizome dataset DisGeNET Gene-Disease Associations

Link: https://www.disgenet.org/browser/0/1/0/C1095979
Set type: disease
Association: gene-disease associations curated from genetic association studies
Measurement: genetic association by data aggregation from genome-wide association and other genetic association studies

Genes (37):
IL21R, CD40LG, SNPH, MPO, NEFL, MS4A1, CD74, CXCL13, COL9A3, HNRNPA1, GORASP1, DGCR2, IL21, KRT20, DPP6, MOG, CD200R1, MBP, CHI3L1, EPO, ASIC1, APOE, SLC16A1, CD86, PRB1,
TGM6, SYT1, CSF2, MIF, RELA, MGAT5, WNK1, ATN1, ICOS, DDT, MMP9, LAMC2
